fatty acid biosynthetic process
Drosophila melanogaster, Gene Ontology annotations

The chemical reactions and pathways resulting in the formation of a fatty acid, any of the aliphatic monocarboxylic acids that can be liberated by hydrolysis from naturally occurring fats and oils. Fatty acids are predominantly straight-chain acids of 4 to 24 carbon atoms, which may be saturated or unsaturated; branched fatty acids and hydroxy fatty acids also occur, and very long chain acids of over 30 carbons are found in waxes.

Identifier: GO:0006633
Synonyms: fatty acid anabolism; fatty acid biosynthesis; fatty acid formation; fatty acid synthesis
Parent terms: is a fatty acid metabolic process; is a lipid biosynthetic process; is a monocarboxylic acid biosynthetic process
Child terms with annotated genes: unsaturated fatty acid biosynthetic process (9); lipoate biosynthetic process (2); fatty acid elongation (23); long-chain fatty acid biosynthetic process (5); very long-chain fatty acid biosynthetic process (23); medium-chain fatty acid biosynthetic process (2); methyl-branched fatty acid biosynthetic process (1)
Aspect: biological process
Evidence codes: IBA biological aspect of ancestor; IEA electronic annotation; IMP mutant phenotype; ISS sequence or structural similarity; TAS traceable author statement

Genes annotated directly (12):
- ACC (Acetyl-CoA carboxylase): involved in, IMP PMID:41309601; IEA; IBA
- Acsf3 (Acyl-CoA synthetase family member 3): involved in, ISS; IBA
- ATPCL (ATP citrate lyase): involved in, IBA; IEA
- beg (bad egg): involved in, ISS; IBA; IEA
- CG12170 (uncharacterized protein): involved in, IEA; ISS; IBA
- CG14881 (uncharacterized protein): involved in, IBA
- CG16935 (uncharacterized protein): involved in, IMP PMID:37653044
- CG3603 (uncharacterized protein): acts upstream of or within, ISS | involved in, IBA
- FASN1 (Fatty acid synthase 1): involved in, IEA; IBA
- FASN2 (Fatty acid synthase 2): involved in, IEA; IBA
- FASN3 (Fatty acid synthase 3): involved in, IEA; IBA
- ND-ACP (NADH dehydrogenase (ubiquinone) acyl carrier protein): involved in, TAS PMID:31701655; IEA

Genes annotated directly: involved in, IEA (4):
Hacd2 eloF Baldspot Hacd1

Further genes annotated to more specific terms (36):
- bgm (bubblegum)
- bond (james bond)
- CDase (Ceramidase)
- CG15531 (uncharacterized protein)
- CG16904 (uncharacterized protein)
- CG17821 (uncharacterized protein)
- CG18609 (uncharacterized protein)
- CG30008 (uncharacterized protein)
- CG31141 (uncharacterized protein)
- CG31522 (uncharacterized protein)
- CG31523 (uncharacterized protein)
- CG33110 (uncharacterized protein)
- CG5326 (uncharacterized protein)
- CG6660 (uncharacterized protein)
- CG8534 (uncharacterized protein)
- CG8630 (uncharacterized protein)
- CG9458 (uncharacterized protein)
- CG9459 (uncharacterized protein)
- CG9743 (uncharacterized protein)
- CG9747 (uncharacterized protein)
- Desat1 (Desaturase 1)
- Desat2 (Desaturase 2)
- Elo68alpha (Elongase 68alpha)
- Elo68beta (Elongase 68beta)
- Elovl7 (ELOVL fatty acid elongase 7)
- Fad2 (Fad2)
- hll (heimdall)
- Hydr1 (alpha/beta hydrolase 1)
- Hydr2 (alpha/beta hydrolase2)
- Las (Lipoic acid synthase)
- Lipt2 (Lipoyl(octanoyl) transferase 2)
- Pex3 (Peroxin 3)
- Pxt (Peroxinectin-like)
- Sc2 (Sc2)
- sit (stuck in traffic)
- Su(P) (Suppressor of ref(2)P sterility)
